Organism: Homo sapiens
Source: Enrichr library COMPARTMENTS Experimental 2025
Set type: proteins located in a subcellular compartment
Resource: https://compartments.jensenlab.org/Search

Genes (122):
- AATF (apoptosis antagonizing transcription factor)
- ABCB1 (ATP binding cassette subfamily B member 1)
- ABCB4 (ATP binding cassette subfamily B member 4)
- AFAP1 (actin filament associated protein 1)
- AHDC1 (AT-hook DNA binding motif containing 1)
- AJM1 (apical junction component 1 homolog)
- AMDHD1 (amidohydrolase domain containing 1)
- ARAP2 (ArfGAP with RhoGAP domain, ankyrin repeat and PH domain 2)
- ARHGAP4 (Rho GTPase activating protein 4)
- ARL14EP (ARF like GTPase 14 effector protein)
- ARL2 (ARF like GTPase 2)
- ASCC2 (activating signal cointegrator 1 complex subunit 2)
- ATP6V0A2 (ATPase H+ transporting V0 subunit a2)
- BCAR1 (BCAR1 scaffold protein, Cas family member)
- BSPRY (B-box and SPRY domain containing)
- C2CD4B (C2 calcium dependent domain containing 4B)
- CARD16 (caspase recruitment domain family member 16)
- CARD6 (caspase recruitment domain family member 6)
- CCDC18 (coiled-coil domain containing 18)
- CCND3 (cyclin D3)
- CNTD1 (cyclin N-terminal domain containing 1)
- CORO2B (coronin 2B)
- DCAF6 (DDB1 and CUL4 associated factor 6)
- DENND1C (DENN domain containing 1C)
- DLGAP4 (DLG associated protein 4)
- EBAG9 (estrogen receptor binding site associated antigen 9)
- EIF2B2 (eukaryotic translation initiation factor 2B subunit beta)
- ENAH (ENAH actin regulator)
- ERC1 (ELKS/RAB6-interacting/CAST family member 1)
- EXD3 (exonuclease 3'-5' domain containing 3)
- F13A1 (coagulation factor XIII A chain)
- FAF1 (Fas associated factor 1)
- FAM222A (family with sequence similarity 222 member A)
- FBXO28 (F-box protein 28)
- FCHSD2 (FCH and double SH3 domains 2)
- FCMR (Fc mu receptor)
- FERMT2 (FERM domain containing kindlin 2)
- FHL2 (four and a half LIM domains 2)
- FZR1 (fizzy and cell division cycle 20 related 1)
- GCLM (glutamate-cysteine ligase modifier subunit)
- GIT1 (GIT ArfGAP 1)
- GLRX3 (glutaredoxin 3)
- GPATCH2 (G-patch domain containing 2)
- GPBP1L1 (GC-rich promoter binding protein 1 like 1)
- GRK5 (G protein-coupled receptor kinase 5)
- HENMT1 (HEN methyltransferase 1)
- HSH2D (hematopoietic SH2 domain containing)
- IGFLR1 (IGF like family receptor 1)
- ILK (integrin linked kinase)
- IRF2 (interferon regulatory factor 2)
- ITGAV (integrin subunit alpha V)
- ITGB1 (integrin subunit beta 1)
- KDM4B (lysine demethylase 4B)
- KIF22 (kinesin family member 22)
- LASP1 (LIM and SH3 protein 1)
- LIG4 (DNA ligase 4)
- LIMA1 (LIM domain and actin binding 1)
- LMLN (leishmanolysin like peptidase)
- LOC102723553 (small integral membrane protein 11B)
- LPP (LIM domain containing preferred translocation partner in lipoma)
- LRCH4 (leucine rich repeats and calponin homology domain containing 4)
- LRRC14 (leucine rich repeat containing 14)
- LRRC7 (leucine rich repeat containing 7)
- METTL27 (methyltransferase like 27)
- MISP (mitotic spindle positioning)
- MYH6 (myosin heavy chain 6)
- MYH7 (myosin heavy chain 7)
- MYO5A (myosin VA)
- N4BP2 (NEDD4 binding protein 2)
- NAV1 (neuron navigator 1)
- NUP214 (nucleoporin 214)
- PARVA (parvin alpha)
- PDLIM5 (PDZ and LIM domain 5)
- PDLIM7 (PDZ and LIM domain 7)
- PEAK1 (pseudopodium enriched atypical kinase 1)
- PLAAT1 (phospholipase A and acyltransferase 1)
- PLEC (plectin)
- PNMA1 (PNMA family member 1)
- PPFIA1 (PPFI scaffold protein A1)
- PRAG1 (PEAK1 related, kinase-activating pseudokinase 1)
- PRICKLE1 (prickle planar cell polarity protein 1)
- PTK2 (protein tyrosine kinase 2)
- PWWP2A (PWWP domain containing 2A)
- PXDN (peroxidasin)
- RAET1E (retinoic acid early transcript 1E)
- RASAL2 (RAS protein activator like 2)
- RELN (reelin)
- REXO2 (RNA exonuclease 2)
- RPL18A (ribosomal protein L18a)
- RTN4R (reticulon 4 receptor)
- SDC1 (syndecan 1)
- SENP1 (SUMO specific peptidase 1)
- SIKE1 (suppressor of IKBKE 1)
- SLC4A7 (solute carrier family 4 member 7)
- SNX32 (sorting nexin 32)
- SORBS1 (sorbin and SH3 domain containing 1)
- SORBS3 (sorbin and SH3 domain containing 3)
- SRP68 (signal recognition particle 68)
- TADA1 (transcriptional adaptor 1)
- TAS2R42 (taste 2 receptor member 42)
- TATDN3 (TatD DNase domain containing 3)
- TEKT2 (tektin 2)
- TES (testin LIM domain protein)
- TGFB1I1 (transforming growth factor beta 1 induced transcript 1)
- TIMCC (TIM double twin CX3C motif chaperone)
- TLN1 (talin 1)
- TLN2 (talin 2)
- TMEM53 (transmembrane protein 53)
- TNNC1 (troponin C1, slow skeletal and cardiac type)
- TNS3 (tensin 3)
- TRAFD1 (TRAF-type zinc finger domain containing 1)
- TRIM71 (tripartite motif containing 71)
- TRIP6 (thyroid hormone receptor interactor 6)
- TRPC7 (transient receptor potential cation channel subfamily C member 7)
- TUT7 (terminal uridylyl transferase 7)
- UBOX5 (U-box domain containing 5)
- USP40 (ubiquitin specific peptidase 40)
- VASP (vasodilator stimulated phosphoprotein)
- ZBTB8A (zinc finger and BTB domain containing 8A)
- ZNF185 (zinc finger protein 185 with LIM domain)
- ZNF277 (zinc finger protein 277)
- ZYX (zyxin)

Gene list: ANCHORING JUNCTION
